Organism: Gallus gallus
Source: miEAA, miRBase Seed family mature

microRNAs (1):
gga-miR-7479-3p

microRNA set: UAGAUGU
